# ICD10:N

Organism: Homo sapiens
Source: DISEASES (Jensen lab), knowledge channel; confidence from 1 to 5

Genes annotated directly (2):
- SAA1 (serum amyloid A1): confidence 4, AmyCo
- SAA2 (serum amyloid A2): confidence 4, AmyCo

Genes annotated directly: confidence 5, MedlinePlus (111):
- AMER1 (APC membrane recruitment protein 1)
- AR (androgen receptor)
- ARID1A (AT-rich interaction domain 1A)
- ATM (ATM serine/threonine kinase)
- AURKC (aurora kinase C)
- BMP4 (bone morphogenetic protein 4)
- BRCA1 (BRCA1 DNA repair associated)
- BRCA2 (BRCA2 DNA repair associated)
- CASR (calcium sensing receptor)
- CCNE1 (cyclin E1)
- CD82 (CD82 molecule)
- CDH1 (cadherin 1)
- CDKN1A (cyclin dependent kinase inhibitor 1A)
- CDKN2A (cyclin dependent kinase inhibitor 2A)
- CFTR (CF transmembrane conductance regulator)
- CHEK2 (checkpoint kinase 2)
- CLCN5 (Cl-/H+ antiporter 5)
- CLDN14 (claudin 14)
- CREBBP (CREB binding lysine acetyltransferase)
- CTNNB1 (catenin beta 1)
- CYP27B1 (cytochrome P450 family 27 subfamily B member 1)
- DGCR8 (DGCR8 microprocessor complex subunit)
- DPY19L2 (dpy-19 like 2)
- DROSHA (drosha ribonuclease III)
- DSTYK (dual serine/threonine and tyrosine protein kinase)
- EHBP1 (EH domain binding protein 1)
- ELAC2 (elaC ribonuclease Z 2)
- ELF3 (E74 like ETS transcription factor 3)
- EP300 (EP300 lysine acetyltransferase)
- EPHB2 (EPH receptor B2)
- ERBB2 (erb-b2 receptor tyrosine kinase 2)
- EYA1 (EYA transcriptional coactivator and phosphatase 1)
- EZH2 (enhancer of zeste 2 polycomb repressive complex 2 subunit)
- FAT1 (FAT atypical cadherin 1)
- FGF23 (fibroblast growth factor 23)
- FGFR2 (fibroblast growth factor receptor 2)
- FGFR3 (fibroblast growth factor receptor 3)
- FGFR4 (fibroblast growth factor receptor 4)
- FRAS1 (Fraser extracellular matrix complex subunit 1)
- FREM1 (FRAS1 related extracellular matrix 1)
- FREM2 (FRAS1 related extracellular matrix 2)
- GNMT (glycine N-methyltransferase)
- GREB1L (GREB1 like retinoic acid receptor coactivator)
- GRIP1 (glutamate receptor interacting protein 1)
- H19 (H19 imprinted maternally expressed transcript)
- HLA-DPB1 (major histocompatibility complex, class II, DP beta 1)
- HNF1B (HNF1 homeobox B)
- HOXB13 (homeobox B13)
- HRAS (HRas proto-oncogene, GTPase)
- IGF2 (insulin like growth factor 2)
- IL1RN (interleukin 1 receptor antagonist)
- ITGA6 (integrin subunit alpha 6)
- KDM6A (lysine demethylase 6A)
- KL (klotho)
- KLF6 (KLF transcription factor 6)
- KMT2A (lysine methyltransferase 2A)
- KMT2B (lysine methyltransferase 2B)
- KMT2C (lysine methyltransferase 2C)
- KMT2D (lysine methyltransferase 2D)
- LAMB2 (laminin subunit beta 2)
- LRP2 (LDL receptor related protein 2)
- MAD1L1 (mitotic arrest deficient 1 like 1)
- MDM2 (MDM2 proto-oncogene)
- MED12 (mediator complex subunit 12)
- MSMB (microseminoprotein beta)
- MSR1 (macrophage scavenger receptor 1)
- MXI1 (MAX interactor 1, dimerization protein)
- NBN (nibrin)
- NPHS1 (NPHS1 adhesion molecule, nephrin)
- NPHS2 (NPHS2 stomatin family member, podocin)
- OCRL (OCRL inositol polyphosphate-5-phosphatase)
- ORAI1 (ORAI calcium release-activated calcium modulator 1)
- PAX2 (paired box 2)
- PCNT (pericentrin)
- PIGA (phosphatidylinositol glycan anchor biosynthesis class A)
- PIGT (phosphatidylinositol glycan anchor biosynthesis class T)
- PIK3CA (phosphatidylinositol-4,5-bisphosphate 3-kinase catalytic subunit alpha)
- PKD1 (polycystin 1, transient receptor potential channel interacting)
- PKD2 (polycystin 2, transient receptor potential cation channel)
- PKHD1 (PKHD1 ciliary IPT domain containing fibrocystin/polyductin)
- PLCE1 (phospholipase C epsilon 1)
- PLXNB1 (plexin B1)
- POU6F2 (POU class 6 homeobox 2)
- PTEN (phosphatase and tensin homolog)
- RAC1 (Rac family small GTPase 1)
- RAF1 (Raf-1 proto-oncogene, serine/threonine kinase)
- RB1 (RB transcriptional corepressor 1)
- REST (RE1 silencing transcription factor)
- RHOB (ras homolog family member B)
- RNASEL (ribonuclease L)
- SALL1 (spalt like transcription factor 1)
- SCNN1B (sodium channel epithelial 1 subunit beta)
- SCNN1G (sodium channel epithelial 1 subunit gamma)
- SIX1 (SIX homeobox 1)
- SIX2 (SIX homeobox 2)
- SIX5 (SIX homeobox 5)
- SLC12A3 (solute carrier family 12 member 3)
- SLC26A1 (solute carrier family 26 member 1)
- SOX17 (SRY-box transcription factor 17)
- SPP1 (secreted phosphoprotein 1)
- SPTAN1 (spectrin alpha, non-erythrocytic 1)
- SRD5A2 (steroid 5 alpha-reductase 2)
- STAG2 (STAG2 cohesin complex component)
- STAT3 (signal transducer and activator of transcription 3)
- TBX18 (T-box transcription factor 18)
- TGFBR1 (transforming growth factor beta receptor 1)
- TP53 (tumor protein p53)
- WNT4 (Wnt family member 4)
- WRN (WRN RecQ like helicase)
- WT1 (WT1 transcription factor)
- ZFHX3 (zinc finger homeobox 3)

Genes annotated directly: confidence 5, MedlinePlus | confidence 4, UniProtKB-KW (23):
- CLCNKB (chloride voltage-gated channel Kb)
- AVPR2 (arginine vasopressin receptor 2)
- WDR19 (WD repeat domain 19)
- CEP164 (centrosomal protein 164)
- ANKS6 (ankyrin repeat and sterile alpha motif domain containing 6)
- BSND (barttin CLCNK type accessory subunit beta)
- CLCNKA (chloride voltage-gated channel Ka)
- INVS (inversin)
- NPHP4 (nephrocystin 4)
- AQP2 (aquaporin 2)
- NEK8 (NIMA related kinase 8)
- SLC7A9 (solute carrier family 7 member 9)
- CEP83 (centrosomal protein 83)
- AVP (arginine vasopressin)
- NPHP3 (nephrocystin 3)
- TTC21B (tetratricopeptide repeat domain 21B)
- SLC3A1 (solute carrier family 3 member 1)
- KCNJ1 (potassium inwardly rectifying channel subfamily J member 1)
- SLC12A1 (solute carrier family 12 member 1)
- GLIS2 (GLIS family zinc finger 2)
- ZNF423 (zinc finger protein 423)
- NPHP1 (nephrocystin 1)
- TMEM67 (transmembrane protein 67)

Genes annotated directly: confidence 4, UniProtKB-KW (22):
SDCCAG8 C1GALT1C1 DGKE C3 CFB XPNPEP3 CFH IFT54 WFS1 SLC41A1 MAPKBP1 UMOD CFHR3 CFHR1 DCDC2 CD46 MAGED2 CFHR5 IQCB1 CFI THBD CEP290
